Structure: lung (part 4 of 12)
Species: Mus musculus
Database: Alliance of Genome Resources curated wild-type expression
Identifier: EMAPA:16728
Parent terms: is a organ; part of respiratory system
Child terms with annotated genes: left lung (367); right lung (359); alveolar system (180); lobar bronchus (171); bronchiole (247); lung epithelium (694); lung mesenchyme (456); lung vascular element (201); lung connective tissue (14); lung parenchyma (38); lung rudiment (32); lung lobe (11)
Aspect: anatomical structure
Further genes annotated only to more specific terms: 311

Genes expressed here, continued:
- Dpyd: (TS23, RNA in situ) PMID:21267068; (TS22, RNA in situ) PMID:14681479
- Dpysl2: (TS28, western) PMID:11025205; (TS26, western) PMID:11025205; 4 more
- Dpysl4: (TS22, RNA in situ) PMID:14681479
- Dram1: (TS28, knock-in reporter) PMID:24194600
- Dram2: (TS28, knock-in reporter) PMID:24194600
- Drc11: (TS26, RT-PCR) PMID:27914912
- Drc8: (TS28, knock-in reporter) PMID:24194600
- Drd1: (TS22, RNA in situ) PMID:14681479; (TS28, RT-PCR)
- Drd2: (TS22, RNA in situ) PMID:14681479; (TS28, RT-PCR)
- Drd3 (dopamine receptor D3): (TS28, RT-PCR)
- Drd4: (TS28, RT-PCR)
- Drd5 (dopamine receptor D5): (TS28, RT-PCR)
- Drg1: (TS28, northern) PMID:1280421; (TS22, RNA in situ) PMID:14681479; 1 more
- Drosha: (TS28, northern) PMID:12191433; (TS23, RNA in situ) PMID:21267068; 2 more
- Drp2: (TS28, RT-PCR)
- Dsc2: (TS28, RT-PCR)
- Dscaml1: (TS28, northern) PMID:12051741
- Dsg2: (TS28, RT-PCR) PMID:12787123
- Dsp: (TS23, RNA in situ) PMID:21267068
- Dspp: (TS21, RT-PCR) PMID:16937369; (TS21, immunohistochemistry) PMID:16937369
- Dst: (TS28, northern) PMID:8954775; (TS22, RNA in situ) PMID:11514586
- Dstn: (TS28, knock-in reporter) PMID:24194600; (TS28, western) PMID:15649475; 1 more
- Dstyk: (TS22, RNA in situ) PMID:17123648; (TS28, western) PMID:17123648; 2 more
- Dtd1: (TS22, RNA in situ) PMID:14681479
- Dtna: (TS17, immunohistochemistry) PMID:15261837
- Dtx2: (TS23, RNA in situ) PMID:21267068
- Dtymk: (TS22, RNA in situ) PMID:14681479
- Duoxa2: (TS28, RT-PCR) PMID:20233719
- Dusp1: (TS22, RNA in situ) PMID:14681479; (TS27, RT-PCR) PMID:16869965
- Dusp14: (TS22, RNA in situ) PMID:14681479
- Dusp16: (TS22, RNA in situ) PMID:14681479; (TS26, RT-PCR) PMID:27914912
- Dusp6: (TS22, RNA in situ) PMID:12128234
- Dusp7 (dual specificity phosphatase 7): (TS22, RNA in situ) PMID:14681479
- Dusp9: (TS22, RNA in situ) PMID:30728831; (TS22, RNA in situ) PMID:14681479; 2 more
- Dux (double homeobox): (TS28, RT-PCR) PMID:17668377
- Dvl1: (TS23, RNA in situ) PMID:21267068
- Dvl2: (TS28, RNase protection) PMID:8887313; (TS28, RT-PCR)
- Dvl3: (TS28, RT-PCR); (TS26, western) PMID:39417621; 1 more
- Dync1h1: (TS27, RT-PCR) PMID:16309881; (TS28, RT-PCR) PMID:16309881
- Dync1i1: (TS26, RT-PCR) PMID:16869965
- Dync1i2: (TS21, RNA in situ) PMID:10049579; (TS28, northern) PMID:10049579; 1 more
- Dync2h1 (dynein cytoplasmic 2 heavy chain 1): (TS25, RT-PCR) PMID:32317081; (TS22, RT-PCR) PMID:32317081
- Dync2li1: (TS25, RT-PCR) PMID:32317081; (TS22, RT-PCR) PMID:32317081
- Dynll1 (dynein light chain LC8-type 1): (TS22, northern) PMID:22167198
- Dynlrb2: (TS26, RT-PCR) PMID:27914912
- Dyrk1a: (TS28, northern) PMID:11159515; (TS22, RNA in situ) PMID:12466854; 6 more
- Dyrk2: (TS28, northern) PMID:11159515
- Dyrk3: (TS28, northern) PMID:11159515
- Dytn: (TS28, RT-PCR) PMID:17233888
- E030007A22Rik: (TS23, RNA in situ) PMID:21267068
- E2f1: (TS20, RNA in situ) PMID:9376316; (TS25, RNA in situ) PMID:8788032; 4 more
- E2f2: (TS20, RNA in situ) PMID:9376316
- E2f3: (TS26, RNA in situ) PMID:9376316; (TS22, RNA in situ) PMID:14681479; 1 more
- E2f4: (TS26, immunohistochemistry) PMID:17383628; (TS28, northern) PMID:7958925; 2 more
- E2f5: (TS20, RNA in situ) PMID:9376316
- E2f6: (TS28, northern) PMID:11594747; (TS22, RNA in situ) PMID:14681479; 2 more
- E330034G19Rik: (TS27, RT-PCR) PMID:17567914
- E4f1: (TS22, RNA in situ) PMID:14681479; (TS28, northern) PMID:9530632; 1 more
- Eaf1: (TS28, knock-in reporter) PMID:24194600
- Eaf2: (TS23, RNA in situ) PMID:14517999; (TS28, northern) PMID:14517999
- Ebag9: (TS28, northern) PMID:11374862; (TS28, western) PMID:11374862
- Ebf3: (TS23, RNA in situ) PMID:21267068; (TS26, RT-PCR) PMID:24786561
- Ece1: (TS28, northern) PMID:10811845
- Ece2: (TS28, northern) PMID:10811845
- Echdc2: (TS22, RNA in situ) PMID:14681479
- Echs1: (TS22, RNA in situ) PMID:14681479
- Eci2: (TS28, knock-in reporter) PMID:24194600; (TS22, RNA in situ) PMID:14681479
- Ecm1 (extracellular matrix protein 1): (TS24, northern) PMID:7608209
- Ecrg4: (TS28, RT-PCR) PMID:21349154
- Ecscr: (TS28, northern) PMID:19416853; (TS28, western) PMID:21593423; 2 more
- Eda2r: (TS28, RT-PCR) PMID:14749376
- Edf1: (TS28, northern) PMID:11587857
- Edn1: (TS28, northern) PMID:8824799; (TS28, RT-PCR); 8 more
- Edn2: (TS28, RT-PCR) PMID:10194519; (TS28, RT-PCR) PMID:12193078; 5 more
- Edn3: (TS28, RT-PCR) PMID:10194519; (TS27, northern) PMID:8824799; 4 more
- Ednra: (TS28, knock-in reporter) PMID:24194600; (TS28, RT-PCR) PMID:10194519; 2 more
- Ednrb: (TS28, RT-PCR) PMID:10194519; (TS19, knock-in reporter) PMID:12812796; 2 more
- Eed: (TS23, RNA in situ) PMID:21267068
- Eef1a1: (TS28, RT-PCR)
- Eef1a2: (TS28, RT-PCR)
- Eef1akmt2: (TS28, knock-in reporter) PMID:24194600
- Eef1b2: (TS28, RT-PCR) PMID:24589776; (TS27, RT-PCR) PMID:24589776
- Eef2k: (TS23, RNA in situ) PMID:12213630
- Efcab10: (TS26, RT-PCR) PMID:27914912
- Efcab11: (TS28, knock-in reporter) PMID:24194600
- Efcab14: (TS24, RNA in situ) PMID:15226823
- Efcab6: (TS28, knock-in reporter) PMID:24194600
- Efemp1: (TS28, knock-in reporter) PMID:24194600; (TS28, RT-PCR) PMID:12915309
- Efemp2: (TS28, northern) PMID:10380882; (TS28, RT-PCR); 1 more
- Efhc1: (TS28, western) PMID:18164683
- Efna1 (ephrin A1): (TS22, RNA in situ) PMID:14681479; (TS27, western) PMID:20960543
- Efna2: (TS22, RNA in situ) PMID:14681479
- Efna3: (TS22, RNA in situ) PMID:14681479; (TS26, RT-PCR) PMID:16869965; 1 more
- Efna5: (TS22, RNA in situ) PMID:14681479
- Efnb1: (TS28, northern) PMID:7649373; (TS22, RNA in situ) PMID:14681479; 1 more
- Efnb2: (TS23, RNA in situ) PMID:21267068
- Efnb3: (TS26, northern) PMID:8808709; (TS23, northern) PMID:8808709
- Efs: (TS28, RT-PCR); (TS28, northern) PMID:8570184
- Egf: (TS18, RT-PCR) PMID:1728582; (TS23, RT-PCR) PMID:1728582; 10 more
- Egfl6: (TS24, RNA in situ) PMID:11044626
- Egfl7: (TS28, RT-PCR) PMID:15162510; (TS28, RT-PCR) PMID:18694565; 3 more
- Egfl8: (TS28, RT-PCR) PMID:15162510
- Egfr: (TS18, immunohistochemistry) PMID:1728582; (TS27, immunohistochemistry) PMID:19710174; 1 more
- Egln3: (TS28, RT-PCR) PMID:31202927
- Egr1: (TS28, northern) PMID:2351070; (TS27, RT-PCR) PMID:16869965; 1 more
- Ehd1: (TS28, northern) PMID:10395801
- Ehd3: (TS23, RNA in situ) PMID:21267068
- Ehhadh: (TS22, RNA in situ) PMID:14681479
- Ehmt1 (euchromatic histone methyltransferase 1): (TS22, RNA in situ) PMID:14681479
- Ehmt2 (euchromatic histone lysine N-methyltransferase 2): (TS22, RNA in situ) PMID:14681479
- Ei24: (TS28, northern) PMID:10965130; (TS28, RT-PCR)
- Eid1: (TS28, northern) PMID:14585496
- Eid2: (TS28, northern) PMID:14585496
- Eif1a: (TS28, northern) PMID:9753744
- Eif1ad: (TS28, knock-in reporter) PMID:24194600
- Eif1b: (TS28, knock-in reporter) PMID:24194600
- Eif2ak2: (TS28, RT-PCR) PMID:12161430
- Eif2ak4: (TS26, RT-PCR) PMID:32324833
- Eif2b1 (eukaryotic translation initiation factor 2B, subunit alpha): (TS23, RNA in situ) PMID:21267068
- Eif2s1: (TS23, RNA in situ) PMID:21267068
- Eif2s2: (TS28, northern) PMID:12051830
- Eif2s3x: (TS27, RT-PCR) PMID:12023983
- Eif2s3y (eukaryotic translation initiation factor 2, subunit 3, structural gene Y-linked): (TS27, RT-PCR) PMID:12023983
- Eif3e: (TS28, northern) PMID:7853537; (TS28, western) PMID:30087825; 1 more
- Eif3m: (TS23, RNA in situ) PMID:10568747; (TS28, northern) PMID:10568747
- Eif4a1: (TS28, western) PMID:26095252
- Eif4e: (TS26, western) PMID:22751931; (TS28, RT-PCR) PMID:26095252; 1 more
- Eif4e2: (TS26, western) PMID:22751931
- Eif4ebp1: (TS28, western) PMID:26095252
- Eif4ebp2: (TS28, western) PMID:26095252
- Eif4g1: (TS28, western) PMID:26095252
- Eif4g2 (eukaryotic translation initiation factor 4, gamma 2): (TS28, northern) PMID:9027506
- Eif4h: (TS28, RT-PCR) PMID:11003705; (TS28, western) PMID:11003705; 1 more
- Elavl1: (TS21, immunohistochemistry) PMID:26853752; (TS28, northern) PMID:9763509; 3 more
- Elavl2: (TS27, RT-PCR) PMID:17567914; (TS28, northern) PMID:9763509
- Elavl4: (TS28, RT-PCR) PMID:20584986
- Elf1: (TS22, RNA in situ) PMID:14681479; (TS23, RNA in situ) PMID:21267068
- Elf2: (TS22, RNA in situ) PMID:14681479
- Elf3: (TS28, knock-in reporter) PMID:24194600; (TS25, northern) PMID:9395241; 5 more
- Elf4: (TS23, RNA in situ) PMID:21267068; (TS22, RNA in situ) PMID:14681479
- Elf5: (TS24, northern) PMID:9840936; (TS28, northern) PMID:9840936; 3 more
- Elk1: (TS22, RNA in situ) PMID:14681479
- Elk3: (TS24, RNA in situ) PMID:11287193; (TS28, northern) PMID:8892757; 2 more
- Ell: (TS28, northern) PMID:9037066
- Elmo1: (TS28, RT-PCR) PMID:31521773
- Elmo2: (TS28, RT-PCR) PMID:31521773
- Elmo3: (TS23, RNA in situ) PMID:21267068; (TS28, RT-PCR) PMID:15537664; 2 more
- Elmod1: (TS28, northern) PMID:22558334
- Elmod2: (TS28, knock-in reporter) PMID:24194600
- Eln: (TS22, RNA in situ) PMID:15900406; (TS22, northern) PMID:11970905; 21 more
- Eloc: (TS23, RNA in situ) PMID:21267068
- Elof1: (TS28, knock-in reporter) PMID:24194600
- Elovl1: (TS28, RT-PCR) PMID:21574244
- Elovl4: (TS28, RT-PCR) PMID:15028285
- Elovl5: (TS22, RNA in situ) PMID:14681479
- Elovl6: (TS22, RNA in situ) PMID:14681479
- Elp1: (TS28, northern) PMID:11747609
- Emc1: (TS26, western) PMID:29083321
- Emc10: (TS28, knock-in reporter) PMID:24194600; (TS26, western) PMID:29083321
- Emc3 (ER membrane protein complex subunit 3): (TS26, western) PMID:29083321; (TS26, RT-PCR) PMID:29083321
- Emc4: (TS26, western) PMID:29083321
- Emc6 (ER membrane protein complex subunit 6): (TS28, knock-in reporter) PMID:24194600
- Emc7: (TS26, western) PMID:29083321
- Emc9: (TS28, RT-PCR) PMID:11345588
- Emcn: (TS28, immunohistochemistry) PMID:23341776; (TS23, immunohistochemistry) PMID:32001436; 4 more
- Emg1: (TS21, RNA in situ) PMID:20858271; (TS19, RNA in situ) PMID:20858271; 2 more
- Emilin1: (TS24, RNA in situ) PMID:12475644; (TS28, RT-PCR) PMID:14996434; 3 more
- Emilin2: (TS27, RT-PCR) PMID:14996434; (TS28, RT-PCR) PMID:14996434
- Emilin3: (TS22, RNA in situ) PMID:22334695; (TS28, western) PMID:22334695; 1 more
- Eml1: (TS24, RNA in situ) PMID:15226823
- Emp3: (TS28, northern) PMID:9204931; (TS23, northern) PMID:9204931
- En1: (TS28, RT-PCR); (TS22, RNA in situ) PMID:14681479; 1 more
- En2: (TS28, RT-PCR)
- Enah: (TS28, RT-PCR) PMID:1420303
- Enc1: (TS22, RNA in situ) PMID:14681479; (TS22, RNA in situ) PMID:30728831
- Endog: (TS28, knock-in reporter) PMID:24194600
- Eng: (TS26, RT-PCR) PMID:32001436; (TS26, RT-PCR) PMID:18095342; 4 more
- Enkd1: (TS28, RT-PCR) PMID:15537664
- Enkur (enkurin, TRPC channel interacting protein): (TS28, RT-PCR) PMID:29257953
- Eno1: (TS22, RNA in situ) PMID:17626619; (TS22, RNA in situ) PMID:14681479
- Eno2: (TS22, RNA in situ) PMID:14681479; (TS22, RNA in situ) PMID:17626619; 1 more
- Eno3: (TS28, RT-PCR); (TS22, RNA in situ) PMID:17626619; 1 more
- Enoph1: (TS22, RNA in situ) PMID:14681479
- Enpep: (TS23, RNA in situ) PMID:21267068
- Enpp2: (TS22, RNA in situ) PMID:14681479
- Enpp5: (TS28, knock-in reporter) PMID:24194600
- Entpd1: (TS28, knock-in reporter) PMID:24194600; (TS22, RNA in situ) PMID:14681479
- Entpd3 (ectonucleoside triphosphate diphosphohydrolase 3): (TS22, RNA in situ) PMID:14681479
- Entpd4: (TS22, RNA in situ) PMID:14681479
- Entpd5: (TS28, northern) PMID:10506756
- Entpd6: (TS22, RNA in situ) PMID:14681479
- Entpd8: (TS28, knock-in reporter) PMID:24194600
- Eola1: (TS23, RNA in situ) PMID:21267068
- Ep300: (TS26, immunohistochemistry) PMID:26327117; (TS26, RT-PCR) PMID:26327117
- Epas1: (TS25, western) PMID:15117738; (TS24, RT-PCR) PMID:22094019; 23 more
- Epb41: (TS28, knock-in reporter) PMID:24194600
- Epb41l1 (erythrocyte membrane protein band 4.1 like 1): (TS28, knock-in reporter) PMID:24194600
- Epb41l2: (TS23, RNA in situ) PMID:21267068
- Epb41l4a: (TS28, knock-in reporter) PMID:24194600
- Epc1: (TS28, northern) PMID:9735366
- Epcam: (TS22, RNA in situ) PMID:14681479
- Epcip: (TS28, RT-PCR) PMID:12466854
- Epha1: (TS28, northern) PMID:8552593
- Epha2: (TS28, northern) PMID:7918100; (TS28, northern) PMID:8183555; 7 more
- Epha3 (Eph receptor A3): (TS22, RNA in situ) PMID:14681479; (TS23, RNA in situ) PMID:21267068
- Epha4: (TS22, RNA in situ) PMID:14681479; (TS28, northern) PMID:1281307
- Epha7: (TS17, RNA in situ) PMID:8541219; (TS19, RNA in situ) PMID:8541219; 6 more
- Epha8: (TS22, RNA in situ) PMID:14681479
- Ephb2: (TS22, RNA in situ) PMID:14681479
- Ephb3: (TS24, RNA in situ) PMID:7478528; (TS28, northern) PMID:7478528
- Ephb4: (TS28, RT-PCR); (TS24, RNA in situ) PMID:7478528; 1 more
- Ephb6: (TS22, RNA in situ) PMID:14681479
- Epn3: (TS28, knock-in reporter) PMID:24194600
- Eps15: (TS20, immunohistochemistry) PMID:10906484; (TS22, immunohistochemistry) PMID:10906484
- Eps15l1: (TS20, immunohistochemistry) PMID:10906484; (TS22, immunohistochemistry) PMID:10906484
- Eps8: (TS24, RNA in situ) PMID:14565974; (TS23, RNA in situ) PMID:21267068
- Eps8l1: (TS28, knock-in reporter) PMID:24194600
- Eps8l2: (TS23, RNA in situ) PMID:21267068; (TS28, knock-in reporter) PMID:24194600; 1 more
- Eps8l3 (EPS8-like 3): (TS22, RNA in situ) PMID:14681479
- Erap1: (TS28, RT-PCR)
- Eras: (TS28, northern) PMID:12787504; (TS28, RT-PCR) PMID:28117393
- Erbb2: (TS28, RT-PCR)
- Erbb3: (TS28, RT-PCR)
- Erc2: (TS23, RNA in situ) PMID:21267068
- Ercc1: (TS28, western) PMID:20407824; (TS28, northern) PMID:20407824
- Ercc6l: (TS23, northern) PMID:15917148
- Ereg: (TS24, RT-PCR) PMID:18069687; (TS28, RT-PCR) PMID:18069687; 3 more
- Erf: (TS28, knock-in reporter) PMID:24194600
- Erg: (TS23, RNA in situ) PMID:21267068; (TS25, immunohistochemistry) PMID:39818203; 6 more
- Erh: (TS22, RNA in situ) PMID:14681479
- Ermp1: (TS28, knock-in reporter) PMID:24194600
- Ern1: (TS28, RT-PCR) PMID:11146108
- Ero1a: (TS28, RT-PCR) PMID:31202927
- Errfi1: (TS26, RT-PCR) PMID:19710174; (TS28, RT-PCR) PMID:19710174; 8 more
- Esam: (TS28, northern) PMID:11279107; (TS21, RNA in situ) PMID:11279107; 1 more
- Esco2: (TS22, RNA in situ) PMID:14681479
- Esd: (TS22, RNA in situ) PMID:14681479
- Esm1: (TS28, northern) PMID:16956626; (TS28, RT-PCR) PMID:16956626
- Espl1: (TS22, RNA in situ) PMID:14681479
- Esr1: (TS25, RT-PCR) PMID:12890938; (TS26, RT-PCR) PMID:12890938; 5 more
- Esr2 (estrogen receptor 2 (beta)): (TS26, RT-PCR) PMID:12890938; (TS25, RT-PCR) PMID:12890938; 4 more
- Esrp1: (TS20, RNA in situ) PMID:23233200
- Esrp2: (TS28, RT-PCR) PMID:15537664
- Esrra: (TS28, knock-in reporter) PMID:24194600; (TS28, knock-in reporter); 4 more
- Esrrg: (TS20, immunohistochemistry) PMID:21138943; (TS19, immunohistochemistry) PMID:21138943; 3 more
- Ess2: (TS28, RT-PCR) PMID:14614146; (TS28, northern) PMID:9499415
- Esyt1: (TS28, RT-PCR) PMID:25486202; (TS28, RT-PCR) PMID:27399837; 1 more
- Esyt2: (TS28, RT-PCR) PMID:27399837; (TS28, RT-PCR) PMID:25486202
- Esyt3: (TS28, RT-PCR) PMID:25486202; (TS28, RT-PCR) PMID:27399837; 1 more
- Etfa: (TS22, RNA in situ) PMID:14681479
- Etfb: (TS22, RNA in situ) PMID:14681479
- Etfbkmt: (TS28, knock-in reporter) PMID:24194600
- Etfdh: (TS22, RNA in situ) PMID:14681479
- Etl4: (TS28, northern) PMID:16204209
- Etnk2: (TS21, RT-PCR) PMID:18755794
- Ets1: (TS22, RNA in situ) PMID:14681479; (TS23, northern) PMID:7689222; 2 more
- Ets2 (Ets proto-oncogene 2, transcription factor): (TS24, RNase protection) PMID:8596630; (TS22, RNA in situ) PMID:12466854; 4 more
- Etv1: (TS28, northern) PMID:9285689; (TS28, northern) PMID:1340465
- Etv4: (TS19, RNA in situ) PMID:12941618; (TS21, RNA in situ) PMID:12941618; 10 more
- Etv5: (TS19, RNA in situ) PMID:12941618; (TS26, RNA in situ) PMID:12941618; 8 more
- Etv6: (TS28, northern) PMID:9250681; (TS20, RNA in situ) PMID:9250681; 1 more
- Eva1c: (TS28, RT-PCR) PMID:12466854; (TS22, RNA in situ) PMID:14681479; 1 more
- Evi5: (TS28, northern) PMID:9070650
- Evl: (TS28, western) PMID:10069337; (TS28, knock-in reporter) PMID:24194600
- Ewsr1 (Ewing sarcoma breakpoint region 1): (TS28, western) PMID:11422378; (TS19, RT-PCR) PMID:19998061; 4 more
- Exoc3l: (TS23, RNA in situ) PMID:21267068
- Exoc8 (exocyst complex component 8): (TS28, knock-in reporter) PMID:24194600
- Exosc8: (TS28, knock-in reporter) PMID:24194600
- Ext1: (TS28, northern) PMID:9703997; (TS23, RNA in situ) PMID:21267068; 1 more
- Ext2: (TS22, RNA in situ) PMID:14681479; (TS28, northern) PMID:9232192
- Extl2: (TS21, RNA in situ) PMID:23395820; (TS28, northern) PMID:23395820; 2 more
- Extl3: (TS26, RNA in situ) PMID:14618397; (TS22, RNA in situ) PMID:14681479; 2 more
- Eya1: (TS21, RT-PCR) PMID:20956555
- Eya2: (TS28, northern) PMID:9049631; (TS23, northern) PMID:11700312
- Eya3: (TS28, northern) PMID:9049631; (TS28, RT-PCR) PMID:19102749
- Ezh1: (TS28, RT-PCR) PMID:40923763; (TS28, RT-PCR) PMID:9584197; 1 more
- Ezh2: (TS25, immunohistochemistry) PMID:21630475; (TS20, immunohistochemistry) PMID:21630475; 7 more
- Ezr: (TS22, RNA in situ) PMID:14681479; (TS28, RT-PCR); 1 more
- F11r: (TS23, RNA in situ) PMID:21267068; (TS28, RT-PCR) PMID:16914739
- F13a1: (TS22, RNA in situ) PMID:14681479; (TS28, knock-in reporter) PMID:24194600
- F2: (TS28, RT-PCR) PMID:15265030
- F2r: (TS28, northern) PMID:15457341
- F2rl1: (TS28, RT-PCR) PMID:20152175
- F2rl3: (TS28, northern) PMID:9716134
- F3: (TS15, immunohistochemistry) PMID:8686734; (TS22, immunohistochemistry) PMID:8686734; 2 more
- F7: (TS28, RT-PCR)
- F730043M19Rik: (TS28, RT-PCR) PMID:29716997
- F8: (TS28, RT-PCR)
- Faah: (TS23, RNA in situ) PMID:21267068
- Faap100: (TS23, western) PMID:26625197; (TS25, western) PMID:26625197; 1 more
- Faap20: (TS28, knock-in reporter) PMID:25917546; (TS27, western) PMID:26625197; 2 more
- Fabp3: (TS22, RNA in situ) PMID:14681479; (TS28, RT-PCR); 1 more
- Fabp4: (TS26, RT-PCR) PMID:33732701
- Fabp6: (TS28, RT-PCR)
- Fadd: (TS28, RT-PCR); (TS28, western) PMID:31519886
- Fads1: (TS22, RNA in situ) PMID:14681479; (TS28, knock-in reporter) PMID:24194600
- Faf1: (TS28, RT-PCR) PMID:28630100; (TS28, RT-PCR); 2 more
- Fah: (TS22, RNA in situ) PMID:14681479
- Faim: (TS28, RT-PCR) PMID:11483211; (TS28, northern) PMID:11483211
- Faim2: (TS28, RT-PCR)
- Faiml: (TS28, RT-PCR) PMID:34326397
- Fam114a2: (TS22, RNA in situ) PMID:14681479
- Fam120b: (TS28, western) PMID:17595322; (TS28, northern) PMID:17595322; 1 more
- Fam120c: (TS28, RT-PCR) PMID:14585507
- Fam124b: (TS28, western) PMID:23285124; (TS28, immunohistochemistry) PMID:23285124; 1 more
- Fam161a: (TS28, knock-in reporter) PMID:24194600
- Fam174b: (TS22, RNA in situ) PMID:30728831
- Fam181a: (TS28, RT-PCR) PMID:26407640
- Fam20a: (TS28, knock-in reporter) PMID:24194600
- Fam20c (FAM20C, golgi associated secretory pathway kinase): (TS28, knock-in reporter) PMID:24194600
- Fam220a (family with sequence similarity 220, member A): (TS28, northern) PMID:23917203; (TS28, western) PMID:23917203
- Fam246a: (TS28, RT-PCR) PMID:32668405
- Fam3c: (TS28, western) PMID:27256505
- Fam53b: (TS28, knock-in reporter) PMID:24194600
- Fam89b: (TS24, northern) PMID:10512749
- Fanca: (TS28, RT-PCR) PMID:10936049; (TS28, northern) PMID:11918676; 2 more
- Fancg: (TS28, northern) PMID:11918676
- Fancl: (TS28, RT-PCR) PMID:12417526
- Fancm: (TS23, western) PMID:26625197; (TS23, RNA in situ) PMID:21267068; 2 more
- Fank1: (TS26, RT-PCR) PMID:27914912
- Fars2: (TS22, RNA in situ) PMID:14681479
- Farsa: (TS22, RNA in situ) PMID:14681479
- Farsb: (TS23, RNA in situ) PMID:21267068; (TS22, RNA in situ) PMID:14681479
- Fas: (TS28, RT-PCR)
- Fasl: (TS28, RT-PCR)
- Fasn: (TS22, RNA in situ) PMID:14681479; (TS23, RNA in situ) PMID:21267068
- Fastkd2 (FAST kinase domains 2): (TS23, RNA in situ) PMID:21267068
- Fastkd5: (TS23, RNA in situ) PMID:21267068; (TS28, knock-in reporter) PMID:24194600
- Fat1: (TS28, RT-PCR) PMID:16059920; (TS23, RNA in situ) PMID:10741417; 1 more
- Fat2: (TS28, RT-PCR) PMID:16059920
- Fat3: (TS28, RT-PCR) PMID:16059920; (TS28, RT-PCR) PMID:31202927
- Fat4: (TS22, RNA in situ) PMID:32182215; (TS28, RT-PCR) PMID:16059920
- Fblim1: (TS21, RNA in situ) PMID:14757752; (TS28, northern) PMID:14757752
- Fbln1: (TS21, northern) PMID:8850569; (TS25, northern) PMID:16061471; 1 more
- Fbln2: (TS27, northern) PMID:8850569; (TS21, northern) PMID:8850569
- Fbln5: (TS23, RNA in situ) PMID:34927678
- Fbln7: (TS23, RNA in situ) PMID:21267068
- Fbn1: (TS17, RNA in situ) PMID:7744963; (TS27, northern) PMID:11470817
- Fbn2 (fibrillin 2): (TS23, RNA in situ) PMID:21267068; (TS27, northern) PMID:11470817
- Fbp2: (TS28, RT-PCR)
- Fbxl13: (TS28, knock-in reporter) PMID:24194600
- Fbxl20 (F-box and leucine-rich repeat protein 20): (TS28, knock-in reporter) PMID:24194600
- Fbxl22: (TS28, knock-in reporter) PMID:24194600
- Fbxl5: (TS28, RT-PCR) PMID:23135277
- Fbxl8: (TS28, RT-PCR) PMID:15537664
- Fbxo11: (TS24, immunohistochemistry) PMID:17035249; (TS28, immunohistochemistry) PMID:17035249; 4 more
- Fbxo15: (TS28, northern) PMID:12787504
- Fbxo25: (TS28, northern) PMID:16278047
- Fbxo30: (TS28, knock-in reporter) PMID:24194600
- Fbxo38: (TS28, northern) PMID:14729953
- Fbxo4: (TS23, RNA in situ) PMID:21267068
- Fbxo5 (F-box protein 5): (TS28, RT-PCR) PMID:16456547
- Fbxo6: (TS28, northern) PMID:12939278
- Fbxw7as1: (TS28, northern) PMID:16293765
- Fbxw8: (TS28, western) PMID:17998335
- Fcgr2b: (TS28, RT-PCR) PMID:31202927
- Fdft1: (TS22, RNA in situ) PMID:14681479
- Fdps: (TS22, RNA in situ) PMID:14681479; (TS23, RNA in situ) PMID:21267068
- Fdxacb1: (TS28, knock-in reporter) PMID:24194600
- Fech: (TS22, RNA in situ) PMID:14681479
- Fem1a: (TS28, northern) PMID:9828124
- Fem1b (fem 1 homolog b): (TS28, northern) PMID:9828124
- Fen1: (TS28, RT-PCR) PMID:15967598
- Fendrr (Foxf1 adjacent non-coding developmental regulatory RNA): (TS28, RT-PCR) PMID:24939938; (TS20, RT-PCR) PMID:24939938; 1 more
- Fermt1: (TS28, northern) PMID:16876785; (TS28, RT-PCR) PMID:16876785
- Fermt2: (TS28, RT-PCR) PMID:16876785; (TS28, northern) PMID:16876785
- Fermt3: (TS28, western) PMID:16876785; (TS28, northern) PMID:16876785; 1 more
- Fetub: (TS28, RT-PCR) PMID:30189195; (TS25, RT-PCR) PMID:30189195
- Ffar3: (TS28, RT-PCR) PMID:21518883
- Fga: (TS27, immunohistochemistry) PMID:9788960
- Fgb: (TS26, RT-PCR) PMID:36920550; (TS27, immunohistochemistry) PMID:9788960
- Fgd1: (TS28, RT-PCR); (TS23, RNA in situ) PMID:21267068; 1 more
- Fgd3: (TS28, northern) PMID:10721717
- Fgd5 (FYVE, RhoGEF and PH domain containing 5): (TS28, RT-PCR) PMID:22328776
- Fgf1: (TS22, RNA in situ) PMID:14681479; (TS20, RT-PCR) PMID:30728831; 9 more
- Fgf10: (TS26, western) PMID:35682694; (TS21, RT-PCR) PMID:20727874; 48 more
- Fgf11: (TS26, RNA in situ) PMID:10644718; (TS22, RNA in situ) PMID:14681479; 1 more
- Fgf12: (TS22, RNA in situ) PMID:14681479
- Fgf13: (TS22, RNA in situ) PMID:14681479
- Fgf14: (TS22, RNA in situ) PMID:17953485; (TS22, RNA in situ) PMID:14681479
- Fgf16: (TS28, RT-PCR) PMID:18816849
- Fgf18: (TS22, RNA in situ) PMID:14681479; (TS28, northern) PMID:9742123
- Fgf2: (TS21, northern) PMID:2318343; (TS22, RNA in situ) PMID:14681479
- Fgf5: (TS21, northern) PMID:2318343; (TS22, RNA in situ) PMID:14681479; 1 more
- Fgf7: (TS23, RT-PCR) PMID:9740653; (TS23, RT-PCR) PMID:30728831; 10 more
- Fgf8: (TS19, RT-PCR) PMID:20727874; (TS26, RT-PCR) PMID:20727874; 9 more
- Fgf9: (TS22, RNA in situ) PMID:14681479; (TS26, RT-PCR) PMID:31291246
- Fgfbp1: (TS28, northern) PMID:9178765
- Fgfr1 (fibroblast growth factor receptor 1): (TS20, RNA in situ) PMID:1321062; (TS28, northern) PMID:8382556; 1 more
- Fgfr2: (TS28, northern) PMID:8382556; (TS24, RT-PCR) PMID:23341776; 10 more
- Fgfr3: (TS24, RNA in situ) PMID:8432397; (TS25, northern) PMID:8382556; 3 more
- Fgfr4: (TS28, RT-PCR) PMID:18186042; (TS28, northern) PMID:1723680; 7 more
- Fgfrl1: (TS25, RNA in situ) PMID:12813049
- Fgg: (TS26, RT-PCR) PMID:36920550; (TS27, immunohistochemistry) PMID:9788960
- Fgl2: (TS21, immunohistochemistry) PMID:14742694; (TS28, RT-PCR) PMID:31202927
- Fh1: (TS28, northern) PMID:9032278; (TS22, RNA in situ) PMID:14681479; 1 more
- Fhdc1: (TS28, RT-PCR) PMID:26272686
- Fhl1: (TS28, northern) PMID:10906474; (TS22, RNA in situ) PMID:14681479
- Fhl3: (TS28, northern) PMID:10906474
- Fhod1: (TS28, RT-PCR) PMID:26272686
- Fhod3: (TS28, RT-PCR) PMID:36627242
- Fibin: (TS28, RT-PCR) PMID:21615908
- Firre: (TS22, RNA in situ) PMID:24463464; (TS22, RNA in situ) PMID:30728831
- Fitm1 (fat storage-inducing transmembrane protein 1): (TS28, RT-PCR) PMID:11345588
- Fitm2: (TS28, knock-in reporter) PMID:24194600
- Fjx1: (TS28, RT-PCR) PMID:16059920
- Fkbp10: (TS22, northern) PMID:11071917; (TS20, western) PMID:32187554; 2 more
- Fkbp15: (TS26, western) PMID:16756961
- Fkbp3: (TS22, RNA in situ) PMID:14681479; (TS28, northern) PMID:15908283
- Fkbp5 (FK506 binding protein 5): (TS28, RT-PCR)
- Fkbp7: (TS28, western) PMID:9806833; (TS28, northern) PMID:9806833
- Fkbp8: (TS28, western) PMID:25077969
- Fkbp9: (TS28, northern) PMID:10524204
- Fkbpl: (TS28, RT-PCR) PMID:25767277
- Fktn: (TS28, northern) PMID:12408965
- Flcn: (TS28, RT-PCR) PMID:19850877
- Fli1 (Fli1 proto-oncogene, ETS transcription factor): (TS22, RNA in situ) PMID:12466854
- Flna: (TS27, western) PMID:28175289; (TS20, RNA in situ) PMID:10679933
- Flnb: (TS27, western) PMID:28175289
- Flot1: (TS22, RNA in situ) PMID:14681479
- Flot2: (TS28, RT-PCR)
- Flrt1: (TS28, northern) PMID:16872596
- Flrt2: (TS28, northern) PMID:16872596
- Flrt3: (TS28, northern) PMID:16872596
- Flt1: (TS22, RNA in situ) PMID:15927453; (TS26, RT-PCR) PMID:28811219; 8 more
- Flt3: (TS28, northern) PMID:1648448
- Flt3l: (TS28, northern) PMID:8145851
- Flt4: (TS28, knock-in reporter) PMID:20439428; (TS26, immunohistochemistry) PMID:31083674; 3 more
- Flvcr1: (TS28, RT-PCR) PMID:23187127
- Fmn1: (TS28, northern) PMID:2392150; (TS28, RT-PCR) PMID:26272686
- Fmn2: (TS28, RT-PCR) PMID:26272686
- Fmnl1: (TS28, northern) PMID:10958683; (TS28, RT-PCR) PMID:26272686
- Fmnl3: (TS28, knock-in reporter) PMID:24194600; (TS28, RT-PCR) PMID:26272686
- Fmo2: (TS22, RNA in situ) PMID:14681479
- Fmod: (TS26, immunohistochemistry) PMID:36920550; (TS26, RT-PCR) PMID:36920550
- Fmr1 (fragile X messenger ribonucleoprotein 1): (TS28, northern) PMID:19362146; (TS28, RT-PCR) PMID:19362146
- Fn1: (TS26, RT-PCR) PMID:10600892; (TS26, immunohistochemistry) PMID:10600892; 23 more
- Fndc3b: (TS28, knock-in reporter) PMID:24194600
- Fndc4 (fibronectin type III domain containing 4): (TS28, northern) PMID:12384288
- Fndc5: (TS28, northern) PMID:12112469; (TS28, northern) PMID:12384288
- Fnta: (TS28, knock-in reporter) PMID:24194600; (TS28, RT-PCR)
- Fos: (TS28, RT-PCR)
- Fosb: (TS28, knock-in reporter) PMID:24194600; (TS27, immunohistochemistry) PMID:8668344; 2 more
- Fosl1: (TS26, RT-PCR) PMID:31291246
- Fosl2: (TS28, RT-PCR) PMID:7700631
- Foxa1: (TS26, RT-PCR) PMID:18358466; (TS26, RT-PCR) PMID:19213785; 27 more
- Foxa2: (TS21, RT-PCR) PMID:19213785; (TS16, RT-PCR) PMID:15576401; 40 more
- Foxa3: (TS22, RNA in situ) PMID:30728831
- Foxb2: (TS22, RNA in situ) PMID:14681479
- Foxc1: (TS26, northern) PMID:8798505; (TS27, northern) PMID:8798505; 3 more
- Foxc2: (TS28, northern) PMID:8325367
- Foxd1: (TS27, RT-PCR) PMID:30158529; (TS27, western) PMID:30158529; 4 more
- Foxd3: (TS22, RNA in situ) PMID:14681479; (TS20, RNA in situ) PMID:41155247
- Foxd4: (TS28, RNase protection) PMID:7689224
- Foxf1: (TS28, western) PMID:11809759; (TS21, RNA in situ) PMID:26294094; 24 more
- Foxf2: (TS23, RNA in situ) PMID:21267068; (TS22, RNA in situ) PMID:14681479; 1 more
- Foxi1: (TS22, RNA in situ) PMID:14681479
- Foxj1: (TS20, RT-PCR) PMID:19213785; (TS28, northern) PMID:10873152; 35 more
- Foxj2: (TS28, northern) PMID:11025217; (TS22, RNA in situ) PMID:14681479
- Foxl1: (TS22, RNA in situ) PMID:14681479; (TS28, RNase protection) PMID:7689224
- Foxm1 (forkhead box M1): (TS22, RNA in situ) PMID:14681479; (TS22, northern) PMID:9108152
- Foxn2: (TS23, RNA in situ) PMID:21267068
- Foxn3: (TS28, RT-PCR) PMID:20691664
- Foxo1: (TS23, RT-PCR) PMID:35682694; (TS28, northern) PMID:10880363; 1 more
- Foxo3: (TS22, RNA in situ) PMID:14681479; (TS28, northern) PMID:10880363; 2 more
- Foxo4: (TS28, northern) PMID:10880363
- Foxp1 (forkhead box P1): (TS27, immunohistochemistry) PMID:31240265; (TS27, western) PMID:31240265; 2 more
- Foxp2: (TS26, RT-PCR) PMID:23028652; (TS27, western) PMID:31240265; 6 more
- Foxp4: (TS21, RNA in situ) PMID:12818433; (TS23, RNA in situ) PMID:12818433; 2 more
- Foxr1: (TS25, RT-PCR) PMID:34723967
- Foxs1 (forkhead box S1): (TS28, RNase protection) PMID:7689224; (TS24, RT-PCR) PMID:18288644
- Fpgs: (TS22, RNA in situ) PMID:14681479; (TS28, RT-PCR)
- Fras1: (TS28, RT-PCR) PMID:17462874; (TS22, immunohistochemistry) PMID:17240369; 1 more
- Frat1: (TS27, knock-in reporter) PMID:10534617; (TS23, RNA in situ) PMID:21267068; 1 more
- Frat2: (TS23, RNA in situ) PMID:21267068; (TS22, RNA in situ) PMID:14681479
- Frem1: (TS22, immunohistochemistry) PMID:17596926; (TS28, RT-PCR) PMID:17462874
- Frem2: (TS28, RT-PCR) PMID:17462874; (TS23, RNA in situ) PMID:21267068; 1 more
- Frem3: (TS22, immunohistochemistry) PMID:17596926
- Frk: (TS28, RT-PCR); (TS23, RNA in situ) PMID:21267068
- Frmd6: (TS23, RNA in situ) PMID:21267068
- Frmd7: (TS22, RT-PCR) PMID:19265863; (TS28, RT-PCR) PMID:19265863; 8 more
- Frs2: (TS28, western) PMID:19187780; (TS28, RT-PCR) PMID:19187780; 3 more
- Frs3: (TS28, RT-PCR) PMID:11335123
- Frzb: (TS27, northern) PMID:9178261; (TS28, northern) PMID:9118218
- Fscn1: (TS28, northern) PMID:7738015; (TS28, western) PMID:7738015; 5 more
- Fst: (TS23, northern) PMID:7619733; (TS24, northern) PMID:7619733; 1 more
- Fstl1: (TS28, RT-PCR) PMID:20861081; (TS28, knock-in reporter) PMID:24194600; 2 more
- Ftcd: (TS22, RNA in situ) PMID:14681479
- Fth1: (TS28, knock-in reporter) PMID:24194600; (TS26, RT-PCR) PMID:36920550; 1 more
- Fto: (TS28, RT-PCR) PMID:10501967
- Ftsj3: (TS28, RT-PCR) PMID:8842733
- Fubp3: (TS23, RNA in situ) PMID:21267068; (TS22, RNA in situ) PMID:14681479
